Organism: Homo sapiens
Source: Orphanet rare diseases and associated genes

Associated genes (2):
- MVK (mevalonate kinase): disease-causing germline mutation(s), PMID:26202976
- PMVK (phosphomevalonate kinase): disease-causing germline mutation(s), PMID:26202976

Disease: Porokeratosis of Mibelli
A rare skin disease that is characterized by the presence of brownish single or multiple annular plaques of varying size, that are sometimes confluent, with a distinctive sharply-defined keratotic border.
Identifier: ORPHA:735
Parent terms: is a Genetic porokeratosis; is a Porokeratosis
